Organism: Homo sapiens
Source: Gene Ontology annotations
Aspect: cellular component
Evidence codes: IPI physical interaction

Genes annotated directly (2):
- ITGAE: part of, IPI PMID:38781659
- ITGB7: part of, IPI PMID:38781659

GO term: integrin alphaE-beta7 complex
An integrin complex that comprises one alphaE subunit and one beta7 subunit.
Identifier: GO:0034691
Parent terms: is a integrin complex
